Gene list: transcription corepressor activity (GO:0003714)
Species: Caenorhabditis elegans
Database: WormEnrichr library GO Molecular Function AutoRIF Predicted zscore
Set type: genes predicted for the term from their co-expression with genes already linked to it

Genes (200):
aex-3, afd-1, ags-3, alg-2, alr-1, anoh-2, arrd-4, atf-6, atg-2, baz-2, bet-2, bug-1, C05D9.7, C05E11.3, C06B8.7, C16H3.3, C17E4.20, C29H12.6, C34F6.9, C35E7.5, C52B9.8, cah-6, cam-1, cbp-1, cdc-14,
cdh-4, ced-11, ceh-17, ceh-20, ceh-24, ceh-27, ceh-36, ceh-6, cest-19, cfz-2, cgef-1, chd-3, chd-7, cls-3, cnt-2, coh-1, cpd-2, cpna-5, daf-1, daf-19, daf-3, ddr-2, dgk-3, din-1, dpy-21,
dpy-22, dpy-23, dpy-27, dsh-1, ebax-1, efn-4, egl-30, elks-1, epc-1, epg-7, eya-1, F10E7.9, F13C5.2, F20C5.6, F28E10.1, F33E2.5, F33G12.6, F44F1.6, F46H5.4, F52G3.1, F53B3.5, F59C12.3, fbxc-40, fbxc-51, flcn-1,
fmil-1, fox-1, gei-4, glc-3, gldi-4, gogo-1, grdn-1, grk-1, hil-3, hmg-1.2, hmr-1, hpk-1, hst-3.2, igcm-3, igcm-4, inso-1, inx-3, jac-1, jip-1, jnk-1, K09F5.6, kal-1, ksr-1, kvs-2, lad-2,
ldb-1, let-19, let-418, let-526, lgl-1, lim-4, lin-59, lin-66, lrch-1, lron-11, lsy-12, lsy-2, M02E1.1, mab-20, madd-2, madd-4, magi-1, mec-8, mfsd-6, mig-10, mig-38, miz-1, mls-2, mnp-1, myrf-2,
ncam-1, ncx-3, nhl-3, nlr-1, nrx-1, nsy-1, pag-3, pbrm-1, pha-4, pkn-1, plx-2, pmk-2, pqn-41, pqn-65, pqn-80, ptp-3, ptrg-1, pxd-1, qui-1, R04E5.8, rabr-1, rgs-1, rgs-6, rig-1, sax-3,
scd-1, scpl-3, sdn-1, set-16, snx-27, sol-1, sor-1, spat-3, spc-1, sto-1, sup-37, swsn-4, swsn-7, syd-1, syd-2, syd-9, syg-1, syg-2, T09B4.5, T22B7.4, T26C12.3, ten-1, tol-1, tsp-21, twk-30,
unc-10, unc-119, unc-2, unc-30, unc-41, unc-5, unc-6, unc-70, unc-73, unc-79, unc-84, unc-86, vab-15, vab-3, W03G11.4, W05H12.1, Y49A10A.2, Y64G10A.7, Y71A12B.18, Y73F8A.5, zag-1, zfp-1, ZK287.1, ZK512.1, ztf-6
